microRNA set: triacyl lipopeptide binding (GO:0042497)
Species: Rattus norvegicus
Database: miEAA, GO Annotations indirect mature

microRNAs (2):
rno-miR-344b-1-3p, rno-miR-144-3p
